Gene list: gad2
Species: Homo sapiens
Database: Harmonizome dataset GeneRIF Biological Term Annotations
Description: glutamate decarboxylase 2 (pancreatic islets and brain, 65kDa). This gene encodes one of several forms of glutamic acid decarboxylase, identified as a major autoantigen in insulin-dependent diabetes. The enzyme encoded is responsible for catalyzing the production of gamma-aminobutyric acid from L-glutamic acid. A pathogenic role for this enzyme has been identified in the human pancreas since it has been identified as an autoantibody and an autoreactive T cell target in insulin-dependent diabetes. This gene may also play a role in the stiff man syndrome. Alternative splicing results in multiple transcript variants that encode the same protein. [provided by RefSeq, Oct 2008] (NCBI Entrez Gene Database, 2572)
Set type: biological term
Association: gene-biological term associations from literature-supported statements describing functions of genes
Measurement: association by literature curation

Genes (7):
- FGF12 (fibroblast growth factor 12)
- GABRB2 (gamma-aminobutyric acid type A receptor subunit beta2)
- GAD1 (glutamate decarboxylase 1)
- GAD2 (glutamate decarboxylase 2)
- GLUL (glutamate-ammonia ligase)
- MYO3A (myosin IIIA)
- PHOX2B (paired like homeobox 2B)
